# monoatomic anion transmembrane transporter activity

Organism: Homo sapiens
Source: Gene Ontology annotations
Aspect: molecular function
Evidence codes: IDA direct assay; IEA electronic annotation; TAS traceable author statement

Enables the transfer of a negatively charged ion from one side of a membrane to the other.

Genes annotated directly (3):
- SLC4A1 (solute carrier family 4 member 1 (Diego blood group)): enables, TAS PMID:4027230; IEA
- SLC26A11 (solute carrier family 26 member 11): enables, IDA PMID:12626430; IEA
- SLC4A2 (solute carrier family 4 member 2): enables, TAS PMID:3015590; IEA

Genes annotated directly: enables, IEA (8):
SLC4A4 SLC4A7 SLC4A5 SLC4A10 SLC4A9 SLC4A3 SLC4A8 SLC1A2

Further genes annotated to more specific terms (129):
- ANO1 (anoctamin 1)
- ANO10 (anoctamin 10)
- ANO2 (anoctamin 2)
- ANO3 (anoctamin 3)
- ANO4 (anoctamin 4)
- ANO5 (anoctamin 5)
- ANO6 (anoctamin 6)
- ANO7 (anoctamin 7)
- ANO8 (anoctamin 8)
- ANO9 (anoctamin 9)
- APOL1 (apolipoprotein L1)
- AQP6 (aquaporin 6)
- BEST1 (bestrophin 1)
- BEST2 (bestrophin 2)
- BEST3 (bestrophin 3)
- BEST4 (bestrophin 4)
- BSND (barttin CLCNK type accessory subunit beta)
- CCT8L2 (chaperonin containing TCP1 subunit 8 like 2)
- CFTR (CF transmembrane conductance regulator)
- CHGB (chromogranin B)
- CLCA1 (chloride channel accessory 1)
- CLCA2 (chloride channel accessory 2)
- CLCA4 (chloride channel accessory 4)
- CLCC1 (chloride channel CLIC like 1)
- CLCN1 (chloride voltage-gated channel 1)
- CLCN2 (chloride voltage-gated channel 2)
- CLCN3 (Cl-/H+ antiporter 3)
- CLCN4 (Cl-/H+ antiporter 4)
- CLCN5 (Cl-/H+ antiporter 5)
- CLCN6 (Cl-/H+ antiporter 6)
- CLCN7 (Cl-/H+ antiporter 7)
- CLCNKA (chloride voltage-gated channel Ka)
- CLCNKB (chloride voltage-gated channel Kb)
- CLIC1 (CLIC family member 1)
- CLIC2 (CLIC family member 2)
- CLIC3 (CLIC family member 3)
- CLIC4 (CLIC family member 4)
- CLIC6 (CLIC family member 6)
- DCD (dermcidin)
- FXYD3 (FXYD domain containing ion transport regulator 3)
- GABRA1 (gamma-aminobutyric acid type A receptor subunit alpha1)
- GABRA2 (gamma-aminobutyric acid type A receptor subunit alpha2)
- GABRA3 (gamma-aminobutyric acid type A receptor subunit alpha3)
- GABRA5 (gamma-aminobutyric acid type A receptor subunit alpha5)
- GABRB1 (gamma-aminobutyric acid type A receptor subunit beta1)
- GABRB2 (gamma-aminobutyric acid type A receptor subunit beta2)
- GABRB3 (gamma-aminobutyric acid type A receptor subunit beta3)
- GABRD (gamma-aminobutyric acid type A receptor subunit delta)
- GABRE (gamma-aminobutyric acid type A receptor subunit epsilon)
- GABRG2 (gamma-aminobutyric acid type A receptor subunit gamma2)
- GABRG3 (gamma-aminobutyric acid type A receptor subunit gamma3)
- GABRP (gamma-aminobutyric acid type A receptor subunit pi)
- GABRQ (gamma-aminobutyric acid type A receptor subunit theta)
- GABRR1 (gamma-aminobutyric acid type A receptor subunit rho1)
- GABRR2 (gamma-aminobutyric acid type A receptor subunit rho2)
- GABRR3 (gamma-aminobutyric acid type A receptor subunit rho3)
- GLRA1 (glycine receptor alpha 1)
- GLRA2 (glycine receptor alpha 2)
- GLRA3 (glycine receptor alpha 3)
- GLRB (glycine receptor beta)
- GPHRA (golgi pH regulator A)
- GPHRB (golgi pH regulator B)
- LRRC8A (leucine rich repeat containing 8 VRAC subunit A)
- LRRC8B (leucine rich repeat containing 8 VRAC subunit B)
- LRRC8C (leucine rich repeat containing 8 VRAC subunit C)
- LRRC8D (leucine rich repeat containing 8 VRAC subunit D)
- LRRC8E (leucine rich repeat containing 8 VRAC subunit E)
- MCOLN1 (mucolipin TRP cation channel 1)
- MCOLN3 (mucolipin TRP cation channel 3)
- MFSD8 (major facilitator superfamily domain containing 8)
- OCA2 (OCA2 melanosomal transmembrane protein)
- P2RX5 (purinergic receptor P2X 5)
- PACC1 (proton activated chloride channel 1)
- PANX1 (pannexin 1)
- SLC12A1 (solute carrier family 12 member 1)
- SLC12A2 (solute carrier family 12 member 2)
- SLC12A3 (solute carrier family 12 member 3)
- SLC12A4 (solute carrier family 12 member 4)
- SLC12A5 (solute carrier family 12 member 5)
- SLC12A6 (solute carrier family 12 member 6)
- SLC12A7 (solute carrier family 12 member 7)
- SLC12A8 (solute carrier family 12 member 8)
- SLC12A9 (solute carrier family 12 member 9)
- SLC13A1 (solute carrier family 13 member 1)
- SLC17A3 (solute carrier family 17 member 3)
- SLC17A6 (solute carrier family 17 member 6)
- SLC17A7 (solute carrier family 17 member 7)
- SLC17A8 (solute carrier family 17 member 8)
- SLC18A1 (solute carrier family 18 member A1)
- SLC18A2 (solute carrier family 18 member A2)
- SLC19A1 (solute carrier family 19 member 1)
- SLC1A1 (solute carrier family 1 member 1)
- SLC1A4 (solute carrier family 1 member 4)
- SLC1A7 (solute carrier family 1 member 7)
- SLC22A1 (solute carrier family 22 member 1)
- SLC25A14 (solute carrier family 25 member 14)
- SLC25A27 (solute carrier family 25 member 27)
- SLC26A1 (solute carrier family 26 member 1)
- SLC26A10P (solute carrier family 26 member 10, pseudogene)
- SLC26A2 (solute carrier family 26 member 2)
- SLC26A3 (solute carrier family 26 member 3)
- SLC26A4 (solute carrier family 26 member 4)
- SLC26A5 (solute carrier family 26 member 5)
- SLC26A6 (solute carrier family 26 member 6)
- SLC26A7 (solute carrier family 26 member 7)
- SLC26A8 (solute carrier family 26 member 8)
- SLC26A9 (solute carrier family 26 member 9)
- SLC39A14 (solute carrier family 39 member 14)
- SLC5A5 (solute carrier family 5 member 5)
- SLC5A6 (solute carrier family 5 member 6)
- SLC5A8 (solute carrier family 5 member 8)
- SLC6A1 (solute carrier family 6 member 1)
- SLC6A11 (solute carrier family 6 member 11)
- SLC6A12 (solute carrier family 6 member 12)
- SLC6A13 (solute carrier family 6 member 13)
- SLC6A2 (solute carrier family 6 member 2)
- SLC6A3 (solute carrier family 6 member 3)
- SLC6A4 (solute carrier family 6 member 4)
- SLC6A6 (solute carrier family 6 member 6)
- SLC6A8 (solute carrier family 6 member 8)
- TMC4 (transmembrane channel like 4)
- TMEM87A (transmembrane protein 87A)
- TTYH1 (tweety family member 1)
- TTYH2 (tweety family member 2)
- TTYH3 (tweety family member 3)
- UCP2 (uncoupling protein 2)
- VDAC1 (voltage dependent anion channel 1)
- VDAC2 (voltage dependent anion channel 2)
- VDAC3 (voltage dependent anion channel 3)

Identifier: GO:0008509
Synonyms: anion transporter activity
Parent terms: is a monoatomic ion transmembrane transporter activity
Child terms with annotated genes: monoatomic anion channel activity (94); folate:monoatomic anion antiporter activity (1); chloride transmembrane transporter activity (112); iodide transmembrane transporter activity (6); monoatomic anion:monoatomic cation symporter activity (24); bicarbonate:monoatomic anion antiporter activity (16); fluoride transmembrane transporter activity (1)
